Organism: Mus musculus
Source: Gene Ontology annotations
Aspect: cellular component
Evidence codes: IBA biological aspect of ancestor; IEA electronic annotation; ISO sequence orthology; ISS sequence or structural similarity

Genes annotated directly (4):
- Pole: part of, IEA; ISS; IBA; ISO
- Pole2: part of, IEA; ISS; IBA; ISO
- Pole3: part of, ISS; IBA; ISO
- Pole4: part of, ISS; IBA; ISO

GO term: epsilon DNA polymerase complex
A heterotetrameric DNA polymerase complex that catalyzes processive DNA synthesis in the absence of PCNA, but is further stimulated in the presence of PCNA. The complex contains a large catalytic subunit and three small subunits, and is best characterized in Saccharomyces, in which the subunits are named Pol2p, Dpb2p, Dpb3p, and Dpb4p. Some evidence suggests that DNA polymerase epsilon is the leading strand polymerase; it is also involved in nucleotide-excision repair and mismatch repair.
Identifier: GO:0008622
Synonyms: DNA polymerase epsilon complex
Parent terms: is a DNA polymerase complex; is a nuclear protein-containing complex; part of nuclear chromosome
